L-proline transmembrane transporter activity
Homo sapiens, Gene Ontology annotations

Enables the transfer of L-proline from one side of a membrane to the other. L-proline is pyrrolidine-2-carboxylic acid.

Identifier: GO:0015193
Parent terms: is a neutral L-amino acid transmembrane transporter activity; is a L-amino acid transmembrane transporter activity
Aspect: molecular function
Evidence codes: EXP inferred from experiment; IBA biological aspect of ancestor; IDA direct assay; IEA electronic annotation; IGI genetic interaction

Genes annotated directly (7):
- SLC1A4 (solute carrier family 1 member 4): enables, IDA PMID:14502423
- SLC36A1 (solute carrier family 36 member 1): enables, IBA; IEA
- SLC36A2 (solute carrier family 36 member 2): enables, IBA; IEA
- SLC36A3 (solute carrier family 36 member 3): enables, IBA
- SLC36A4 (solute carrier family 36 member 4): enables, EXP PMID:21097500; IDA PMID:21097500; IBA
- SLC6A20 (solute carrier family 6 member 20): enables, IDA (has target start location external side of plasma membrane; has target end location cytoplasmic side of plasma membrane; part of L-proline import across plasma membrane) PMID:15632147; IGI with ACE2, CLTRN (has target start location external side of plasma membrane; has target end location cytoplasmic side of plasma membrane; part of L-proline import across plasma membrane) PMID:25534429; IBA
- SLC6A7 (solute carrier family 6 member 7): enables, IDA (occurs in synaptic membrane; part of brain) PMID:7651355; IEA
